Cell type: Dorsal Inhibitory Neuron 3, spinal cord
Species: Homo sapiens
Database: Human Reference Atlas ASCT+B tables
Located in: lumbar spinal cord dorsal horn
Organ: spinal cord
References: https://doi.org/10.1016/j.neuron.2023.01.007

Gene markers (3):
- CBLN4 (cerebellin 4 precursor)
- P2RY1 (purinergic receptor P2Y1)
- RORB (RAR related orphan receptor B)
